GO term: extracellular vesicle
Species: Candida albicans SC5314
Database: Gene Ontology annotations
Description: Any vesicle that is part of the extracellular region.
Identifier: GO:1903561
Parent terms: is a vesicle; is a extracellular membrane-bounded organelle
Aspect: cellular component
Evidence codes: IBA biological aspect of ancestor; IDA direct assay

Genes annotated directly (72):
- ALS2 (Als2p): located in, IDA PMID:31412284 | is active in, IBA
- ALS3 (adhesin ALS3): located in, IDA PMID:31412284 | is active in, IBA
- ALS4 (Als4p): located in, IDA PMID:31412284 | is active in, IBA
- ARF3 (Arf3p): located in, IDA PMID:32363014
- ASC1 (40S ribosomal protein RACK1): located in, IDA PMID:31412284
- ATC1 (alpha,alpha-trehalase): located in, IDA PMID:31412284
- BGL2 (glucan 1,3-beta-glucosidase): located in, IDA PMID:32363014; IDA PMID:31412284
- BMH1 (14-3-3 family protein): located in, IDA PMID:31412284
- CAALFM_C104200CA (nucleoporin): located in, IDA PMID:32363014
- CAALFM_C208160CA (uncharacterized protein): located in, IDA PMID:32363014
- CAALFM_C404800WA (uncharacterized protein): located in, IDA PMID:32363014
- CDC42 (Rho family GTPase): located in, IDA PMID:32363014
- CDR1 (ATP-binding cassette multidrug transporter): located in, IDA PMID:32363014
- CDR2 (Cdr2p): located in, IDA PMID:32363014
- CHS3 (chitin synthase): located in, IDA PMID:32363014
- CRH11 (transglycosylase): located in, IDA PMID:32363014; IDA PMID:31412284
- ECM33 (Ecm33p): located in, IDA PMID:32363014; IDA PMID:31412284
- ENA21 (Ena21p): located in, IDA PMID:32363014
- ENO1 (phosphopyruvate hydratase): located in, IDA PMID:31412284
- ERO1 (ER oxidoreductin): located in, IDA PMID:32363014
- EVP1: located in, IDA PMID:32363014
- FAA4 (long-chain fatty acid-CoA ligase): located in, IDA PMID:32363014
- FET34 (ferroxidase): located in, IDA PMID:32363014; IDA PMID:31412284
- GAP4 (Gap4p): located in, IDA PMID:32363014
- GPD2 (Gpd2p): located in, IDA PMID:32363014
- GSC1 (1,3-beta-glucan synthase): located in, IDA PMID:32363014
- HEX1 (Hex1p): located in, IDA PMID:31412284
- HGT1 (Hgt1p): located in, IDA PMID:32363014
- HGT6 (hexose transporter): located in, IDA PMID:32363014
- HGT7 (Hgt7p): located in, IDA PMID:32363014
- HSP90 (Hsp90 family chaperone): located in, IDA PMID:31412284
- MIR1 (Mir1p): located in, IDA PMID:32363014
- MP65 (putative family 17 glucosidase): located in, IDA PMID:32363014; IDA PMID:31412284
- MSB2 (Msb2p): located in, IDA PMID:32363014
- MTS1 (Mts1p): located in, IDA PMID:32363014
- NCE102 (Nce102p): located in, IDA PMID:32363014
- PGA4 (1,3-beta-glucanosyltransferase): located in, IDA PMID:32363014; IDA PMID:31412284
- PGA52 (Pga52p): located in, IDA PMID:32363014
- PHM7 (Phm7p): located in, IDA PMID:32363014
- PHR1 (Phr1p): located in, IDA PMID:32363014
- PHR2 (1,3-beta-glucanosyltransferase): located in, IDA PMID:32363014; IDA PMID:31412284
- PLB1 (Plb1p): located in, IDA PMID:31412284
- PLB3 (lysophospholipase): located in, IDA PMID:31412284
- PLB4.5 (Plb4.5p): located in, IDA PMID:32363014
- PLB5 (Plb5p): located in, IDA PMID:31412284
- PMA1 (H(+)-exporting P2-type ATPase): located in, IDA PMID:32363014
- POR1 (porin): located in, IDA PMID:32363014
- RAC1 (Rho family GTPase): located in, IDA PMID:32363014
- RBE1 (sterol-binding protein): located in, IDA PMID:31412284
- RBT4 (Rbt4p): located in, IDA PMID:31412284
- RHO1 (Rho family GTPase): located in, IDA PMID:32363014
- RHO3 (Rho family GTPase): located in, IDA PMID:32363014
- SAP10 (aspartyl protease SAP10): located in, IDA PMID:31412284
- SAP2 (Sap2p): located in, IDA PMID:31412284
- SAP3 (aspartyl protease SAP3): located in, IDA PMID:31412284
- SAP7 (Sap7p): located in, IDA PMID:31412284
- SAP8 (Sap8p): located in, IDA PMID:31412284
- SAP9 (aspartyl protease): located in, IDA PMID:32363014; IDA PMID:31412284
- SEC4 (Rab family GTPase): located in, IDA PMID:32363014
- SEC61 (translocon subunit): located in, IDA PMID:32363014
- SOD6 (Sod6p): located in, IDA PMID:31412284
- SSO2 (syntaxin): located in, IDA PMID:32363014
- SUN41 (putative glucosidase): located in, IDA PMID:31412284
- SUR7 (Sur7p): located in, IDA PMID:32363014
- TDH3 (glyceraldehyde-3-phosphate dehydrogenase (phosphorylating)): located in, IDA PMID:31412284
- UTR2 (Utr2p): located in, IDA PMID:31412284
- VAC8 (protein anchor): located in, IDA PMID:32363014
- XOG1 (glucan 1,3-beta-glucosidase): located in, IDA PMID:31412284
- YCK2 (serine/threonine protein kinase): located in, IDA PMID:32363014
- YKT6 (palmitoyltransferase): located in, IDA PMID:32363014
- YPT31 (Rab family GTPase): located in, IDA PMID:32363014
- YWP1 (Ywp1p): located in, IDA PMID:32363014; IDA PMID:31412284

Genes annotated directly: is active in, IBA (5):
- ALS5 (Als5p)
- ALS7 (Als7p)
- ALS6 (Als6p)
- ALS1 (adhesin factor ALS1)
- ALS9 (flocculin)
